GO term: endoplasmic reticulum-trans-Golgi network membrane contact site
Species: Rattus norvegicus
Database: Gene Ontology annotations
Description: An organelle membrane contact site between the endoplasmic reticulum (ER) membrane and the trans-Golgi network (TGN) membrane.
Identifier: GO:0160258
Parent terms: is a organelle membrane contact site
Aspect: cellular component
Evidence codes: IEA electronic annotation; ISO sequence orthology

Genes annotated directly (7):
- Cert1 (ceramide transporter 1): is active in, IEA; ISO
- Osbp (oxysterol binding protein): is active in, ISO
- Osbpl10 (oxysterol binding protein-like 10): is active in, IEA; ISO | located in, IEA; ISO
- Osbpl11 (oxysterol binding protein-like 11): is active in, ISO | located in, IEA
- Osbpl9 (oxysterol binding protein-like 9): is active in, ISO | located in, IEA; ISO
- Vapa (VAMP associated protein A): is active in, ISO
- Vapb (VAMP associated protein B and C): is active in, IEA; ISO
